# P-type atpases (P-ATPASE)

Organism: Drosophila melanogaster
Source: FlyBase gene groups

Sarco(endo)plasmic reticulum calcium transporting p-atpases (ATPIIA) (2):
- SERCA (Sarco/endoplasmic reticulum Ca(2+)-ATPase)
- SPoCk (Secretory Pathway Calcium atpase)

Phospholipid transporting atpases (ATPIV) (6):
- ATP8A (ATPase 8A)
- ATP8B (ATPase 8B)
- CG31729 (uncharacterized protein)
- CG33298 (uncharacterized protein)
- CG4301 (uncharacterized protein)
- CG9981 (uncharacterized protein)

Na[+]/k[+] transporting p-atpase - alpha subunits (ATPIIC) (2):
- Atpalpha (Na pump alpha subunit)
- JYalpha (JYalpha)

Plasma membrane calcium transporting p-atpases (ATPIIB) (1):
PMCA

Copper transporting p-atpases (ATPIB) (1):
ATP7

Magnesium transporting p-atpases (MAGT) (1):
- l(2)k05819 (lethal (2) k05819)

Type v p-atpases (ATPV) (2):
- CG6230 (uncharacterized protein)
- anne (anne boleyn)

Identifier: FBgg0000709
Parent terms: subgroup of Atpase-coupled translocases (ATPASETT)
Child terms with annotated genes: Sarco(endo)plasmic reticulum calcium transporting p-atpases (ATPIIA) (2); Phospholipid transporting atpases (ATPIV) (6); Na[+]/k[+] transporting p-atpase - alpha subunits (ATPIIC) (2); Plasma membrane calcium transporting p-atpases (ATPIIB) (1); Copper transporting p-atpases (ATPIB) (1); Magnesium transporting p-atpases (MAGT) (1); Type v p-atpases (ATPV) (2)
